Disease: metachromatic leukodystrophy
Species: Mus musculus
Database: Alliance of Genome Resources disease annotations
Description: A sphingolipidosis characterized by the accumulation of sulfatides in cells, especially the myelin producing cells of the nervous system.
Identifier: DOID:10581
Synonyms: ARSA deficiency; arylsulfatase A deficiency; Arylsulfatase A Deficiency Disease; Cerebral sclerosis, Diffuse, Metachromatic Form; cerebroside sulfatase deficiency; Cerebroside Sulphatase Deficiency Disease
Parent terms: is a sphingolipidosis; is a Sulfatidosis; is a Hereditary Central Nervous System Demyelinating Diseases
Child terms with annotated genes: combined saposin deficiency (2)
Evidence codes: IEA electronic annotation; TAS traceable author statement

Associated genes (3):
- Arsa (arylsulfatase A): implicated, TAS (Arsa<tm1Gie>) PMID:9728336; TAS (Arsa<tm1Gie>) PMID:8962139 | implicated via orthology, IEA based on ARSA (Hsa)
- Mal (myelin and lymphocyte protein, T cell differentiation protein): implicated via orthology, IEA based on MAL (Hsa)
- Psap (prosaposin): implicated, TAS (Psap<tm2Ggb>) PMID:18480170 | implicated via orthology, IEA based on PSAP (Hsa)

Further genes annotated to more specific terms (1):
Psapl1
